Organism: Gallus gallus
Source: Gene Ontology annotations
Aspect: molecular function
Evidence codes: IEA electronic annotation

Genes annotated directly (1):
- ACOT8 (acyl-CoA thioesterase 8): enables, IEA

GO term: acetoacetyl-CoA hydrolase activity
Catalysis of the reaction: acetoacetyl-CoA + H2O = acetoacetate + CoA + H+.
Identifier: GO:0047603
Parent terms: is a acyl-CoA hydrolase activity
